Organism: Rattus norvegicus
Source: Alliance of Genome Resources disease annotations
Further genes annotated only to more specific terms: 2667
Evidence codes: IEA electronic annotation

Associated genes (2):
- Esr1 (estrogen receptor 1): implicated via orthology, IEA based on ESR1 (Hsa)
- Pcsk1 (proprotein convertase subtilisin/kexin type 1): implicated via orthology, IEA based on Pcsk1 (Mmu)

Disease: endocrine system disease
A disease of anatomical entity that is located in endocrine glands which secretes a type of hormone directly into the bloodstream to regulate the body.
Identifier: DOID:28
Synonyms: diseases of endocrine system; DISORDER OF ENDOCRINE SYSTEM; endocrine disease; endocrine diseases; endocrine system diseases
Parent terms: is a disease of anatomical entity
Child terms with annotated genes: autoimmune disease of endocrine system (248); endocrine-cerebro-osteodysplasia syndrome (1); proprotein convertase 1/3 deficiency (1); alopecia, neurologic defects, and endocrinopathy syndrome (1); parathyroid gland disease (54); gonadal disease (594); pancreas disease (716); liver disease (1214); thyroid gland disease (284); pituitary gland disease (102); thymus gland disease (3); Dwarfism (145); Endocrine Gland Neoplasms (1014); Endocrine Bone Diseases (50); diabetes mellitus (1064); adrenal gland disease (81)
